RPL29
Homo sapiens, miEAA, NPInter mature

microRNAs (5):
- hsa-miR-331-3p
- hsa-miR-760
- hsa-miR-652-3p
- hsa-miR-615-3p
- hsa-miR-186-3p
